Organism: Homo sapiens
Source: Enrichr library DisGeNET
Set type: genes associated with a disease
Resource: https://www.disgenet.org

Genes (19):
- HTR2A (5-hydroxytryptamine receptor 2A)
- SLC6A4 (solute carrier family 6 member 4)
- GAD2 (glutamate decarboxylase 2)
- IL2 (interleukin 2)
- GALR1 (galanin receptor 1)
- GALR2 (galanin receptor 2)
- SOD2 (superoxide dismutase 2)
- XDH (xanthine dehydrogenase)
- GAL (galanin and GMAP prepropeptide)
- FKBP5 (FKBP prolyl isomerase 5)
- CRHR1 (corticotropin releasing hormone receptor 1)
- TAC1 (tachykinin precursor 1)
- GALR3 (galanin receptor 3)
- RELN (reelin)
- FREM3 (FRAS1 related extracellular matrix 3)
- MPO (myeloperoxidase)
- GAD1 (glutamate decarboxylase 1)
- CAT (catalase)
- TPH2 (tryptophan hydroxylase 2)

Gene set: Involutional Depression
